Organism: Homo sapiens
Source: Harmonizome dataset GO Cellular Component Annotations 2023
Set type: cellular component
Association: gene-cellular component associations from curated gene annotations
Measurement: association by literature curation

Genes (2):
PHB1, PHB2

Gene set: mitochondrial prohibitin complex
A complex composed of two proteins, prohibitin 1 and prohibitin 2 (PHB1/PHB-1 and PHB2/PHB-2) that is highly conserved amongst eukaryotes and associated with the inner mitochondrial membrane. The mitochondrial prohibitin complex is a macromolecular supercomplex composed of repeating heterodimeric subunits of PHB1 and PHB2. The mitochondrial prohibitin complex plays a role in a number of biological processes, including mitochondrial biogenesis and function, development, replicative senescence, and cell death. (Gene Ontology, GO_0035632)
Link: http://amigo.geneontology.org/amigo/term/GO:0035632
